# Landau-Kleffner syndrome

Organism: Homo sapiens
Source: Enrichr library Rare Diseases AutoRIF Gene Lists
Set type: genes associated with a disease
Resource: https://amp.pharm.mssm.edu/geneshot/

Genes (46):
ARX, ASL, ATP13A4, BABAM2, BDNF, BSN, CBLIF, CCL2, CCL3, CDH13, CDH9, CDKL5, CNTNAP2, CTNNA3, DIAPH3, ECD, ELP4, EPHB2, F2, GABRG2, GRIN2A, HP, IL10, IL1A, IL6,
MAL, MBP, MDGA2, MIF, NID2, NMS, NODAL, PALM, PCDH19, POLE, POMC, PPT1, RBFOX1, RELN, SCN1A, SHANK3, SLK, SRPX2, STAR, STXBP1, TG
